microRNA set: cell body fiber (GO:0070852)
Species: Mus musculus
Database: miEAA, GO Annotations indirect mature

microRNAs (9):
- mmu-miR-22-3p
- mmu-miR-26a-5p
- mmu-miR-873a-5p
- mmu-miR-127-5p
- mmu-miR-425-5p
- mmu-miR-143-5p
- mmu-miR-470-5p
- mmu-miR-30e-5p
- mmu-miR-411-3p
